# BALL-1

Organism: Homo sapiens
Source: Harmonizome dataset COSMIC Cell Line Gene CNV Profiles
Set type: cell line
Association: gene-cell line associations by copy number variation of gene across cell lines
Measurement: copy number variation by microarray

Human acute lymphoblastoid leukemia cell line from peripheral blood. (BRENDA Tissue and Enzyme Source Ontology, BTO_0001148)

High copy number (84):
PIK3C3, LINC00410, LINC00379, MIR19B1, MIR17HG, GPC5, MBD2, TCF4, SNORA37, MIR4529, POLI, STARD6, RAB27B, C18orf54, CCDC68, DYNAP, ALPK2, NEDD4L, MIR122, LINC00907, ZNF532, MALT1, OACYLP, MIR3591, DOK6,
TMX3, CCDC102B, BOD1L2, HMSD, RAX, GRP, LMAN1, LOC100505474, CPLX4, MC4R, ATP8B1, SERPINB8, SERPINB2, FECH, TXNL1, PMAIP1, LINC-ROR, NARS1, SERPINB10, ST8SIA3, WDR7, SEC11C, MIR302F, ONECUT2, CCBE1,
DSEL, CDH7, CDH19, LOC643542, LINC00305, CDH20, SERPINB7, LOC100505549, LOC400654, LOC284294, MIR5011, LOC100996669, PHLPP1, DSC2, DSG1, DSC3, TNFRSF11A, CDH2, ZCCHC2, DSG3, RNF152, PIGN, RELCH, DSG4, SERPINB4,
SERPINB5, SERPINB3, SERPINB13, KDSR, BCL2, SERPINB12, VPS4B, SERPINB11, DSC1

Low copy number (13):
VPREB1, ZNF280A, ZNF280B, LOC648691, PRAME, POM121L1P, GGTLC2, BCR, CDKN2C, MIR650, MIR4767, PUDP, STS
